embryogenesis
Homo sapiens, Harmonizome dataset GeneRIF Biological Term Annotations

Set type: biological term
Association: gene-biological term associations from literature-supported statements describing functions of genes
Measurement: association by literature curation

Genes (82):
ADAMTS1 ALDH1A2 ALX4 APEX1 APOM ASZ1 ATM BCL2 BCOR BDNF BIRC5 BMP1 BMP15 BMPR1A BRCA1 BUB1 CARM1 CCN2 CD248 CDKN1C CHSY1 CKS1BP7 CKS2 CRABP2 CXCL12
DKK1 DPPA3 E2F5 ELP1 ENG FAM107A FANCD2 FGF20 FGF8 FLT1 G6PD GALNT11 GHR GSTM1 HES1 HGF HOXB2 HOXB4 ID1 IGF2BP2 IL34 IRX5 ISL2 ITGB4 JMJD6
KAT8 KCNJ11 KDM4C LAMA5 LCN2 MDM2 MET MGMT MIR302A MIRLET7A1 MIXL1 MSX1 MSX2 NANOG NOTCH1 OCRL PDX1 PHOX2B PORCN POU5F1 RB1CC1 SEC13 SEC23A SEC24B SEC31A
SHH SOX2 SOX9 TADA3 TBX5 TLX2 VEGFA
